Manganese Poisoning
Rattus norvegicus, Rat Genome Database disease ontology annotations

Manganese poisoning is associated with chronic inhalation of manganese particles by individuals who work with manganese ore. Clinical features include CONFUSION; HALLUCINATIONS; and an extrapyramidal syndrome (PARKINSON'S DISEASE, SECONDARY) that includes rigidity; DYSTONIA; retropulsion; and TREMOR. (Adams, Principles of Neurology, 6th ed, p1213)

Identifier: DOID:9000304
Synonyms: Manganese Neurotoxicity Syndrome; Manganese Neurotoxicity Syndromes; Nervous System Diseases, Manganese Induced; Nervous System Poisoning, Manganese
Parent terms: is a Poisoning; is a Heavy Metal Poisoning, Nervous System
Evidence codes: IEP expression pattern; ISO sequence orthology

Genes annotated directly (16):
- Alad (aminolevulinate dehydratase): IEP PMID:18778733
- Atp13a2 (ATPase cation transporting 13A2): ISO from CTD PMID:22285144
- Bnip3 (BCL2 interacting protein 3): ISO from CTD PMID:19442826
- Cyp2d4 (cytochrome P450, family 2, subfamily d, polypeptide 4): ISO from CTD PMID:12171760
- Htt (huntingtin): ISO from CTD PMID:19845833
- Ifng (interferon gamma): ISO from CTD PMID:18041089
- Il1b (interleukin 1 beta): ISO from CTD PMID:18041089
- Mfn2 (mitofusin 2): IEP PMID:28232070
- Nos2 (nitric oxide synthase 2): ISO from CTD PMID:15010209
- Prkn (parkin RBR E3 ubiquitin protein ligase): ISO from CTD PMID:20089134
- Slc30a10 (solute carrier family 30, member 10): ISO from CTD PMID:28860195
- Slc31a1 (solute carrier family 31 member 1): ISO from CTD PMID:22465424
- Slc39a14 (solute carrier family 39 member 14): ISO from CTD PMID:28860195
- Slc39a8 (solute carrier family 39 member 8): ISO from CTD PMID:29429640
- Snca (synuclein alpha): ISO from CTD PMID:23934647
- Tnf (tumor necrosis factor): ISO from CTD PMID:18041089
